Organism: Macaca mulatta
Source: Gene Ontology annotations
Aspect: biological process
Evidence codes: IBA biological aspect of ancestor; IEA electronic annotation

Genes annotated directly (2):
- AQP5 (aquaporin 5): involved in, IBA
- RHAG (Rh associated glycoprotein): involved in, IEA

Further genes annotated to more specific terms (3):
RHBG, RHCG, O77608

GO term: carbon dioxide transport
The directed movement of carbon dioxide (CO2) into, out of or within a cell, or between cells, by means of some agent such as a transporter or pore.
Identifier: GO:0015670
Parent terms: is a gas transport; is a one-carbon compound transport
Child terms with annotated genes: carbon dioxide transmembrane transport (4)
